PMC4409267 F1
Homo sapiens, Enrichr library PFOCR Pathways 2023

Study: PMC4409267
Set type: genes read from a pathway figure of a published paper
Resource: https://pfocr.wikipathways.org/

Genes (10):
ACAA1 ACAA1A ACAA2 ACAT1 ACAT2 ACAT3 FAS PC PCX PDC
